Organism: Mus musculus
Source: Gene Ontology annotations
Aspect: biological process
Evidence codes: ISS sequence or structural similarity

Genes annotated directly (1):
- Gldc (glycine decarboxylase): involved in, ISS

GO term: response to methylamine
Any process that results in a change in state or activity of a cell or an organism (in terms of movement, secretion, enzyme production, gene expression, etc.) as a result of a methylamine stimulus.
Identifier: GO:0036255
Parent terms: is a response to amine
